Organism: Pseudomonas aeruginosa PAO1
Source: Gene Ontology annotations
Aspect: biological process
Evidence codes: IBA biological aspect of ancestor

Genes annotated directly (2):
- katA (catalase): involved in, IBA
- katB (catalase): involved in, IBA

Further genes annotated to more specific terms (2):
- PA0327 (hypothetical protein)
- tpx (2-Cys peroxiredoxin)

GO term: response to hydrogen peroxide
Any process that results in a change in state or activity of a cell or an organism (in terms of movement, secretion, enzyme production, gene expression, etc.) as a result of a hydrogen peroxide (H2O2) stimulus.
Identifier: GO:0042542
Parent terms: is a response to reactive oxygen species
Child terms with annotated genes: cellular response to hydrogen peroxide (2)
